Structure: intermediate mesoderm
Species: Danio rerio
Database: Alliance of Genome Resources curated wild-type expression
Identifier: ZFA:0001206
Synonyms: IM
Parent terms: is a mesoderm
Child terms with annotated genes: pronephric mesoderm (58); presumptive pronephric mesoderm (7)
Aspect: zebrafish anatomy

Genes expressed here (83):
- aldh1a2 (aldehyde dehydrogenase 1 family, member A2): (Pharyngula:Prim-5, RNA in situ) PMID:16774994; (Segmentation:5-9 somites, RNA in situ) PMID:16774994
- aplnrb (apelin receptor b): (Segmentation:5-9 somites, RNA in situ) PMID:17336905
- aqp8b (aquaporin 8b): (Segmentation:5-9 somites, RNA in situ) PMID:27264560
- atp1a1a.1 (ATPase Na+/K+ transporting subunit alpha 1a, tandem duplicate 1): (Segmentation:14-19 somites, RNA in situ) PMID:16628609
- atp1a1a.2 (ATPase Na+/K+ transporting subunit alpha 1a, tandem duplicate 2): (Pharyngula:Prim-5, RNA in situ) PMID:17257056
- atp1b1a (ATPase Na+/K+ transporting subunit beta 1a): (Pharyngula:Prim-5, RNA in situ) PMID:17257056
- bmp4 (bone morphogenetic protein 4): (Segmentation:10-13 somites, RNA in situ) PMID:18305125; (Segmentation:14-19 somites, RNA in situ) PMID:18305125
- brca2 (BRCA2 DNA repair associated): (Segmentation:10-13 somites, RNA in situ) PMID:28579318; (Segmentation:10-13 somites, RNA in situ) PMID:29707605
- calm1a (calmodulin 1a): (Segmentation:1-4 somites, RNA in situ) PMID:20828405; (Segmentation:5-9 somites, RNA in situ) PMID:20828405
- ccbe1 (collagen and calcium binding EGF domains 1): (Segmentation:14-19 somites, RNA in situ) PMID:19287381
- cdh17 (cadherin 17, LI cadherin (liver-intestine)): (Segmentation:14-19 somites, RNA in situ) PMID:27996936
- cdh2 (cadherin 2, type 1, N-cadherin (neuronal)): (Gastrula:Bud, RNA in situ) PMID:17826762
- cdx4 (caudal type homeobox 4): (Segmentation:1-4 somites, RNA in situ) PMID:24008197
- cebpa (CCAAT enhancer binding protein alpha): (Segmentation:1-4 somites, RNA in situ) PMID:20828405; (Segmentation:5-9 somites, RNA in situ) PMID:20828405
- cetn4 (centrin 4): (Pharyngula:Prim-5, RNA in situ) PMID:17257056
- chpfa (chondroitin polymerizing factor a): (Segmentation:14-19 somites, RNA in situ) PMID:23703795; (Segmentation:5-9 somites, RNA in situ) PMID:23703795
- dact2 (dishevelled binding antagonist of beta catenin 2): (Segmentation:5-9 somites, RNA in situ) PMID:15188426
- dlc (deltaC): (Segmentation:5-9 somites, RNA in situ) PMID:17953490
- dnaaf1 (dynein axonemal assembly factor 1): (Segmentation:10-13 somites, RNA in situ) PMID:18178183
- dnmt3aa (DNA methyltransferase 3 alpha a): (Segmentation:10-13 somites, RNA in situ) PMID:24509247
- drl (draculin): (Segmentation:1-4 somites, RNA in situ) PMID:20828405; (Segmentation:5-9 somites, RNA in situ) PMID:20828405
- efhc2 (EF-hand domain containing 2): (Segmentation:5-9 somites, RNA in situ) PMID:30349665
- emx1 (empty spiracles homeobox 1): (Segmentation:10-13 somites, RNA in situ) PMID:30575756
- etsrp (ETS1-related protein): (Segmentation:10-13 somites, RNA in situ) PMID:18787069
- fli1 (Fli-1 proto-oncogene, ETS transcription factor): (Segmentation:5-9 somites, RNA in situ) PMID:15936346
- foxc1a (forkhead box C1a): (Segmentation:5-9 somites, RNA in situ) PMID:21871448; (Segmentation:14-19 somites, RNA in situ) PMID:21871448
- foxj1a (forkhead box J1a): (Segmentation:10-13 somites, RNA in situ) PMID:20937855
- gata1a (GATA binding protein 1a): (Segmentation:10-13 somites, RNA in situ) PMID:27406002; (Segmentation:10-13 somites, RNA in situ) PMID:18787069; 1 more
- gb:bi430182: (Segmentation:5-9 somites, RNA in situ) PMID:20828405; (Segmentation:1-4 somites, RNA in situ) PMID:20828405
- gdnfa (glial cell derived neurotrophic factor a): (Segmentation:10-13 somites, RNA in situ) PMID:11237470; (Pharyngula:Prim-5, RNA in situ) PMID:11237470; 1 more
- greb1l (GREB1 like retinoic acid receptor coactivator): (Segmentation:1-4 somites, RNA in situ) PMID:28739660
- gtpbp1 (GTP binding protein 1): (Segmentation:1-4 somites, RNA in situ) PMID:20828405; (Segmentation:5-9 somites, RNA in situ) PMID:20828405
- her12 (hairy-related 12): (Gastrula:Bud, RNA in situ) PMID:16544152
- hey1 (hes related family bHLH transcription factor with YRPW motif 1): (Segmentation:14-19 somites, RNA in situ) PMID:21871448
- hmbsa (hydroxymethylbilane synthase a): (Segmentation:1-4 somites, RNA in situ) PMID:20828405; (Segmentation:5-9 somites, RNA in situ) PMID:20828405
- hnf1ba (HNF1 homeobox Ba): (Segmentation:10-13 somites, RNA in situ) PMID:18945197; (Segmentation:1-4 somites, RNA in situ) PMID:11731484; 2 more
- hnf1bb (HNF1 homeobox Bb): (Segmentation:10-13 somites, RNA in situ) PMID:18945197; (Gastrula:Bud, RNA in situ) PMID:18945197
- igf2b (insulin like growth factor 2b): (Segmentation:14-19 somites, RNA in situ) PMID:18566124; (Pharyngula:Prim-5, RNA in situ) PMID:18566124
- jag1b (jagged canonical Notch ligand 1b): (Segmentation:5-9 somites, RNA in situ) PMID:21871448
- jag2b (jagged canonical Notch ligand 2b): (Segmentation:5-9 somites, RNA in situ) PMID:17257056; (Segmentation:5-9 somites, RNA in situ) PMID:17953490; 6 more
- kdrl (kinase insert domain receptor like): (Segmentation:10-13 somites, RNA in situ) PMID:16457800; (Segmentation:10-13 somites, RNA in situ) PMID:18787069
- large2 (LARGE xylosyl- and glucuronyltransferase 2): (Segmentation:5-9 somites, RNA in situ) PMID:18632251
- lhx1a (LIM homeobox 1a): (Gastrula:Bud, RNA in situ) PMID:18787069; (Segmentation:5-9 somites, RNA in situ) PMID:22274699; 1 more
- mecom (MDS1 and EVI1 complex locus): (Segmentation:5-9 somites, RNA in situ) PMID:17953490; (Segmentation:5-9 somites, RNA in situ) PMID:16574097; 1 more
- myod1 (myogenic differentiation 1): (Segmentation:5-9 somites, RNA in situ) PMID:16316642; (Segmentation:10-13 somites, RNA in situ) PMID:16316642
- ncs1a (neuronal calcium sensor 1a): (Segmentation:1-4 somites, RNA in situ) PMID:15898063
- nol4lb (nucleolar protein 4-like b): (Segmentation:10-13 somites, RNA in situ) PMID:26934290; (Segmentation:5-9 somites, RNA in situ) PMID:26934290
- notch1a (notch receptor 1a): (Segmentation:10-13 somites, RNA in situ) PMID:17257056
- notch3 (notch receptor 3): (Segmentation:10-13 somites, RNA in situ) PMID:17257056; (Segmentation:5-9 somites, RNA in situ) PMID:15921674
- odad3 (outer dynein arm docking complex subunit 3): (Segmentation:10-13 somites, RNA in situ) PMID:25192045; (Segmentation:20-25 somites, RNA in situ) PMID:25192045
- osr1 (odd-skipped related transcription factor 1): (Segmentation:14-19 somites, RNA in situ) PMID:24722440; (Segmentation:10-13 somites, RNA in situ) PMID:22129829; 4 more
- osr2 (odd-skipped related transciption factor 2): (Segmentation:10-13 somites, RNA in situ) PMID:22129829; (Pharyngula:Prim-5, RNA in situ) PMID:22129829; 1 more
- pax2a (paired box 2a): (Pharyngula:Prim-5, RNA in situ) PMID:18787069; (Gastrula:Bud, RNA in situ) PMID:28359809; 30 more
- pax8 (paired box 8): (Segmentation:5-9 somites, RNA in situ) PMID:17953490; (Segmentation:10-13 somites, RNA in situ) PMID:9671580; 1 more
- ponzr1 (plac8 onzin related protein 1): (Segmentation:5-9 somites, RNA in situ) PMID:22274699
- ppargc1a (peroxisome proliferator-activated receptor gamma, coactivator 1 alpha): (Segmentation:5-9 somites, RNA in situ) PMID:30475208; (Segmentation:20-25 somites, RNA in situ) PMID:30475208; 1 more
- ptger2a (prostaglandin E receptor 2a (subtype EP2)): (Segmentation:10-13 somites, RNA in situ) PMID:27996936; (Segmentation:20-25 somites, RNA in situ) PMID:27996936; 2 more
- ptger4a (prostaglandin E receptor 4 (subtype EP4) a): (Segmentation:10-13 somites, RNA in situ) PMID:27996936; (Segmentation:14-19 somites, RNA in situ) PMID:27996936
- ptgs1 (prostaglandin-endoperoxide synthase 1): (Segmentation:5-9 somites, RNA in situ) PMID:15936346
- ren (renin): (Pharyngula:Prim-5, RNA in situ) PMID:14645735
- rfx2 (regulatory factor X, 2 (influences HLA class II expression)): (Pharyngula:Prim-5, RNA in situ) PMID:17257056
- sh3kbp1 (SH3-domain kinase binding protein 1): (Segmentation:14-19 somites, RNA in situ) PMID:23539215
- sim1a (SIM bHLH transcription factor 1a): (Segmentation:5-9 somites, RNA in situ) PMID:16574097
- six2a (SIX homeobox 2a): (Segmentation:14-19 somites, RNA in situ) PMID:18305125; (Segmentation:14-19 somites, RNA in situ) PMID:37952044; 1 more
- six2b (SIX homeobox 2b): (Segmentation:14-19 somites, RNA in situ) PMID:37952044; (Segmentation:10-13 somites, RNA in situ) PMID:37952044
- slc12a2 (solute carrier family 12 member 2): (Segmentation:1-4 somites, RNA in situ) PMID:19633174
- slc12a3 (solute carrier family 12 member 3): (Segmentation:14-19 somites, RNA in situ) PMID:25078510
- slc20a1a (solute carrier family 20 member 1a): (Pharyngula:Prim-5, RNA in situ) PMID:32850778; (Segmentation:14-19 somites, RNA in situ) PMID:32850778
- slc2a1a (solute carrier family 2 member 1a): (Segmentation:5-9 somites, RNA in situ) PMID:31188030
- slc4a4a (solute carrier family 4 member 4a): (Segmentation:14-19 somites, RNA in situ) PMID:25078510
- tal1 (T-cell acute lymphocytic leukemia 1): (Segmentation:10-13 somites, RNA in situ) PMID:18787069
- tbx2a (T-box transcription factor 2a): (Segmentation:14-19 somites, RNA in situ) PMID:27840199; (Segmentation:20-25 somites, RNA in situ) PMID:27840199
- tbx2b (T-box transcription factor 2b): (Segmentation:20-25 somites, RNA in situ) PMID:27840199; (Segmentation:14-19 somites, RNA in situ) PMID:27840199
- tjp2a (tight junction protein 2a (zona occludens 2)): (Segmentation:14-19 somites, RNA in situ) PMID:25460834
- twist1a (twist family bHLH transcription factor 1a): (Segmentation:5-9 somites, RNA in situ) PMID:19565261; (Segmentation:5-9 somites, RNA in situ) PMID:17929053; 4 more
- wnt2ba (wingless-type MMTV integration site family, member 2Ba): (Segmentation:10-13 somites, RNA in situ) PMID:22129829; (Segmentation:10-13 somites, RNA in situ) PMID:36359386; 3 more
- wnt2bb (wingless-type MMTV integration site family, member 2Bb): (Segmentation:26+ somites, RNA in situ) PMID:22129829; (Segmentation:20-25 somites, RNA in situ) PMID:22129829
- wnt8a (wingless-type MMTV integration site family, member 8a): (Gastrula:Bud, RNA in situ) PMID:28359809; (Segmentation:14-19 somites, RNA in situ) PMID:28359809; 1 more
- wt1a (WT1 transcription factor a): (Segmentation:5-9 somites, RNA in situ) PMID:19395640; (Segmentation:5-9 somites, RNA in situ) PMID:17953490; 5 more
- wt1b (WT1 transcription factor b): (Segmentation:1-4 somites, RNA in situ) PMID:16292775; (Segmentation:10-13 somites, RNA in situ) PMID:16292775; 1 more
- wwtr1 (WW domain containing transcription regulator 1): (Gastrula:Bud, RNA in situ) PMID:26248207
- yap1 (Yes1 associated transcriptional regulator): (Segmentation:5-9 somites, RNA in situ) PMID:26157348
- znfl2a (zinc finger-like gene 2a): (Segmentation:5-9 somites, RNA in situ) PMID:16532340; (Segmentation:10-13 somites, RNA in situ) PMID:16532340; 1 more

Further genes annotated to more specific terms (45):
- abca5 (ATP binding cassette subfamily A member 5)
- acy3.2 (aspartoacylase (aminocyclase) 3, tandem duplicate 2)
- ak8 (adenylate kinase 8)
- aktip (akt interacting protein)
- apeh1 (acylaminoacyl-peptide hydrolase 1)
- cby1 (chibby 1, beta catenin antagonist)
- ccdc40 (coiled-coil domain 40 molecular ruler complex subunit)
- cfap298 (cilia and flagella associated protein 298)
- cldn15a (claudin 15a)
- cldn3d (claudin 3d)
- cxcr4b (C-X-C motif chemokine receptor 4b)
- cyb5d1 (cytochrome b5 domain containing 1)
- dnah9 (dynein, axonemal, heavy chain 9)
- ehd1b (EH domain containing 1b)
- emilin1a (elastin microfibril interfacer 1a)
- foxj1b (forkhead box J1b)
- ftr82 (finTRIM family, member 82)
- ftr83 (finTRIM family, member 83)
- fzd8a (frizzled class receptor 8a)
- gadd45ab (growth arrest and DNA damage inducible alpha b)
- grapa (GRB2 related adaptor protein a)
- hhip (hedgehog interacting protein)
- hoxc11b (homeobox C11b)
- idh3a (isocitrate dehydrogenase (NAD(+)) 3 catalytic subunit alpha)
- ift122 (intraflagellar transport 122 homolog (Chlamydomonas))
- ivns1abpa (influenza virus NS1A binding protein a)
- mafa (MAF bZIP transcription factor a)
- mafbb (v-maf avian musculoaponeurotic fibrosarcoma oncogene homolog Bb)
- mdh1ab (malate dehydrogenase 1Ab, NAD (soluble))
- mns1 (meiosis-specific nuclear structural 1)
- msx3 (muscle segment homeobox 3)
- mxd4 (MAX dimerization protein 4)
- nav2b (neuron navigator 2b)
- ndrg1a (N-myc downstream regulated 1a)
- odad4 (outer dynein arm docking complex subunit 4)
- pkd2 (polycystic kidney disease 2)
- ptbp1b (polypyrimidine tract binding protein 1b)
- rab5b (RAB5B, member RAS oncogene family)
- swap70b (switching B cell complex subunit SWAP70b)
- tsc22d1 (TSC22 domain family, member 1)
- tube1 (tubulin, epsilon 1)
- twist2 (twist2)
- unc119b (unc-119 lipid binding chaperone B)
- wnt1 (wingless-type MMTV integration site family, member 1)
- znf703 (zinc finger protein 703)
